Gene list: Hallopeau-Siemens Disease
Species: Homo sapiens
Database: Harmonizome dataset DisGeNET Gene-Disease Associations
Link: https://www.disgenet.org/browser/0/1/0/C0079474
Set type: disease
Association: gene-disease associations curated from genetic association studies
Measurement: genetic association by data aggregation from genome-wide association and other genetic association studies

Genes (49):
ABCB5, ACTB, AKT1, APOB, ATN1, BMP1, BMP4, CAT, CD44, CD68, CDKN2A, COCH, COL7A1, CRISP2, DCN, EGF, FCGRT, FN1, GRIP1, HBEGF, HMGB1, IGFBP3, IL1A, ITGB1, JAG1,
KLF4, MMP1, MMP13, MMP3, MMP7, MSC, PIK3CA, PIK3CB, PIK3CD, PIK3CG, PLK1, POSTN, PRSS55, SLCO1B3, SMAD3, SPZ1, TAGLN, TGFB1, TGM2, THBS1, TP53, UPF1, VEGFA, XPC
